R3/R4 cell differentiation
Drosophila melanogaster, Gene Ontology annotations

The process in which relatively unspecialized cells acquire the specialized features of R3 and R4 photoreceptors. An example of this process is found in Drosophila melanogaster.

Identifier: GO:0048056
Parent terms: is a compound eye photoreceptor cell differentiation
Child terms with annotated genes: R3/R4 cell fate commitment (12); R3/R4 development (1)
Aspect: biological process
Evidence codes: IEA electronic annotation; IMP mutant phenotype

Genes annotated directly (7):
- CadN (Cadherin-N): involved in, IEA
- Delta (delta): involved in, IMP PMID:10028968
- emc (extra macrochaetae): involved in, IMP PMID:19118542
- fz (frizzled): involved in, IMP PMID:10028968
- N (Notch): involved in, IMP PMID:10028968; IEA
- stan (starry night): involved in, IEA
- trol (terribly reduced optic lobes): involved in, IEA

Further genes annotated to more specific terms (11):
- lola (longitudinals lacking)
- Jra (Jun-related antigen)
- pnt (pointed)
- scrib (scribble)
- nej (nejire)
- kay (kayak)
- Rala (Ras-like protein A)
- bdg (bedraggled)
- aop (anterior open)
- svp (seven up)
- grh (grainy head)
